Organism: Homo sapiens
Source: Harmonizome dataset GO Cellular Component Annotations 2015
Set type: cellular component

Genes (119):
ABCB6 ACACB ACSL1 ACSL3 ACSL4 ACSL5 ACSL6 AGPAT5 AIFM2 AKAP1 AMBRA1 ASS1 ATF2 ATP5MC2 ATP5MC3 BAD BAK1 BAX BCL2 BCL2A1 BCL2L1 BCL2L10 BCL2L11 BCL2L2 BID
BMF BNIP3 BNIP3L BOK BRI3BP CASP8 CISD1 CISD2 CNP COASY CPT1A CPT1B CPT1C CYB5A CYB5B CYB5R3 CYP27B1 DAO DDX3X DNM1L EPHA4 FUNDC1 GIMAP5 GJA1 GK
GK2 GPAM GPAT2 HADHB HK1 HK2 IFI27 KMO LETMD1 LPIN1 LRRK2 MAOA MAOB MARCHF5 MAVS MCL1 MFF MFN1 MFN2 MGST1 MIEF1 MIEF2 MLXIP MOAP1 MSTO1
MTARC1 MTARC2 MTCH2 MTOR MTX1 MTX2 MTX3 MYO19 MYOC NLRX1 OPA1 PGAM5 PGR PI4KB PINK1 PLD6 PMAIP1 PPP1R15A PPP2R2B RAB11FIP5 RAF1 RMDN3 RNF185 RPS6KB1 RSAD2
SAMM50 SH3GLB1 SLC11A2 SLC44A1 SNN SPART SPATA18 SPATA19 ST20 STING1 TOMM34 TOMM40L TSPO USP30 VAMP1 VAT1 VDAC1 VDAC2 VDAC3

Gene list: mitochondrial outer membrane
The outer, i.e. cytoplasm-facing, lipid bilayer of the mitochondrial envelope. (Gene Ontology, GO_0005741)
Link: http://amigo.geneontology.org/amigo/term/GO:0005741
